# intestinal lipid absorption (GO:0098856)

Organism: Danio rerio
Source: FishEnrichr library GO Biological Process GeneRIF Predicted zscore
Set type: genes predicted for the term from their co-expression with genes already linked to it

Genes (75):
agt, alcamb, aldh1l1, aldh7a1, angptl3, apoa4b.1, apoba, asah2, cad, cat, cd36, cdo1, cers2b, cldn15lb, csad, cyp2aa9, cyp3a65, dio1, dlc, duox, eepd1, elovl2, erbb3a, erbb3b, esr2b,
ezra, f10, fabp2, fabp6, fgf19, foxa2, foxa3, fzd7a, gamt, gata5, gata6, gba2, gja5b, gpx4a, hnf1ba, hsd17b4, igf2bp1, igfbp2a, ihha, jag1a, krt8, lamb1a, leg1.1, maoa, mthfd1b,
myo1b, myo5b, nherf1a, npc1, onecutl, p2rx4a, paics, pgrmc1, pllp, prpf8, rrm2b, sec31a, shbg, slc16a1b, slc16a7, slc30a10, slc31a1, slc34a2a, slco1d1, smpd2a, tfa, tfr2, tm4sf4, tm4sf5, ush1c
